# Cell line expression cluster 50: Lymphoma - Unknown function

Organism: Homo sapiens
Source: Human Protein Atlas

Genes (88):
H2AB2 KRT3 ARHGEF3 TNN CMSS1 TULP2 EDDM3B FRG2B GRM5 ENSG00000267335 CST11 DNAI3 OXER1 SMPD3 RALB AKAP13 NDST4 MAGEB4 MGST3 OR10J3 RP1 CST8 APBA1 CYP19A1 TRIM49
ALOX15 MARCO LRRC18 SPATA16 CLDN25 ZFHX3 CHRNA6 PHKA1 MAOA SIGLECL1 OR6C68 TBX19 PHF24 OR10P1 ENSG00000258311 KCNJ1 RPA4 PLSCR5 BATF3 SH2D1B HAAO CGB2 ENTREP1 RASGRP1 TMIGD3
LY6G5C TMEM273 SLC5A11 CACNA1D H2AB3 ANKRD55 IQCF3 SLC22A25 HS6ST3 STPG4 BEST4 CMA1 FFAR3 OR2T33 GSTM1 SELENOK ENSG00000288053 IL4I1 ADGRV1 IL31 CES4A FRG2C TNFRSF11A TAF11L7 EOMES
PATL2 CYSLTR2 H2AB1 EDDM3A FAXC CTNS EPHB1 PPP1R3F LTA DNAH7 IL4 IL5RA CYP4Z1
